# negative regulation of mitochondrial fusion

Organism: Macaca mulatta
Source: Gene Ontology annotations
Aspect: biological process
Evidence codes: IBA biological aspect of ancestor; IEA electronic annotation

Any process that decreases the frequency, rate or extent of merging of two or more mitochondria within a cell to form a single compartment.

Genes annotated directly (1):
- VAT1 (vesicle amine transport 1): involved in, IBA; IEA

Genes annotated directly: involved in, IEA (5):
HUWE1, OMA1, ADCK1, TFRC, MUL1

Identifier: GO:0010637
Parent terms: is a regulation of mitochondrial fusion; is a negative regulation of organelle organization; is a negative regulation of developmental process
Regulates: negatively regulates mitochondrial fusion
